Organism: Homo sapiens
Source: Alliance of Genome Resources disease annotations
Evidence codes: IAGP association of genotype and phenotype; IEA electronic annotation

Associated genes (1):
- MRM2 (mitochondrial rRNA methyltransferase 2): implicated, IAGP | implicated via orthology, IEA based on Mrm2 (Dme)

Disease: mitochondrial DNA depletion syndrome 17
A mitochondrial DNA depletion syndrome characterized by childhood onset of encephalopathy, stroke-like episodes, lactic acidosis, hypocitrullinemia, and multiple mitochondrial oxidative phosphorylation deficiencies that has material basis in homozygous mutation in the MRM2 gene on chromosome 7p22.3. Phenotype is similar to MELAS syndrome.
Identifier: DOID:0070448
Synonyms: MRM2-related condition; MTDPS17
Parent terms: is a autosomal recessive disease; is a mitochondrial DNA depletion syndrome
